NON RARE IN EUROPE: Wolff-Parkinson-White syndrome ORPHA:907
Homo sapiens, Enrichr library Orphanet Augmented 2021

Set type: genes associated with a disease
Resource: http://www.orphadata.org/

Genes (101):
ABTB1, ADRB2, ANXA1, AOAH, AQP9, ARHGAP26, BMAL1, BST1, C1orf162, C3AR1, CARD16, CASP1, CASP4, CCR5, CCRL2, CD14, CD274, CD44, CD68, CLIP4, CSF1R, CTSO, CTSS, CXCL1, CYLD,
DDX60, DDX60L, DUSP1, EIF4E3, EVI2A, FCER1G, FCGR3A, FGL2, FOSL2, FPR1, GBP1, GBP2, GBP3, GIMAP4, GIMAP5, GIMAP7, GIMAP8, GLIPR1, GSAP, HERC6, HK3, IFIT2, IFNGR1, IL1B, IL6R,
IRAK3, ITM2B, JAZF1, KLF2, KLF6, LILRA1, MAP3K5, MICAL2, MSRA, NLRP3, NUMB, OGFRL1, PRKAG2, PTGER2, PTGER4, PTGES3P1, PTPRE, RIGI, RIN3, RNF144B, SDCBP, SERPINB8, SIGLEC7, SIGLEC9, SIRPA,
SIRPB2, SLAMF8, SLC31A2, SLC46A3, SLCO3A1, SQOR, SRGN, STAT4, STX11, TFEC, TGFBR2, THBD, TLR1, TLR2, TLR4, TLR8, TMEM71, TNFSF12, TNFSF8, TPK1, TYROBP, UPP1, VNN1, VSIR, YPEL5,
ZNF438
